# Menstrual irregularities (HP:0000858)

Organism: Homo sapiens
Source: Enrichr library Human Phenotype Ontology
Set type: genes associated with a phenotype
Resource: http://www.human-phenotype-ontology.org/

Genes (9):
AIP, SSTR5, PRKAR1A, FOXL2, ERCC8, FMR1, ALMS1, NR3C1, GNAS
